Organism: Homo sapiens
Source: Enrichr library GO Biological Process 2026
Set type: genes annotated to a Gene Ontology biological process
Resource: http://www.geneontology.org/

Genes (32):
- AREG (amphiregulin)
- CASK (calcium/calmodulin dependent serine protein kinase)
- CDH3 (cadherin 3)
- EPB41L4B (erythrocyte membrane protein band 4.1 like 4B)
- EPPK1 (epiplakin 1)
- EXTL3 (exostosin like glycosyltransferase 3)
- FGF10 (fibroblast growth factor 10)
- FGF7 (fibroblast growth factor 7)
- FGFR2 (fibroblast growth factor receptor 2)
- GPR15LG (G protein-coupled receptor 15 ligand)
- IL17RA (interleukin 17 receptor A)
- IL17RB (interleukin 17 receptor B)
- IL25 (interleukin 25)
- KLF9 (KLF transcription factor 9)
- LRG1 (leucine rich alpha-2-glycoprotein 1)
- MDK (midkine)
- MED1 (mediator complex subunit 1)
- NOTCH2 (notch receptor 2)
- OVOL2 (ovo like zinc finger 2)
- PRKD1 (protein kinase D1)
- PTPRK (protein tyrosine phosphatase receptor type K)
- REG3A (regenerating family member 3 alpha)
- REG3G (regenerating family member 3 gamma)
- SNAI2 (snail family transcriptional repressor 2)
- SRSF6 (serine and arginine rich splicing factor 6)
- STXBP4 (syntaxin binding protein 4)
- TGM1 (transglutaminase 1)
- TINCR (TINCR ubiquitin domain containing)
- TRAF3IP2 (TRAF3 interacting protein 2)
- VDR (vitamin D receptor)
- ZFP36 (ZFP36 zinc finger CCCH-type)
- ZFP36L1 (ZFP36 like 1 zinc finger CCCH-type)

Gene set: Regulation of Keratinocyte Proliferation (GO:0010837)
